# TG(18:2(9Z,12Z)/24:0/20:4(5Z,8Z,11Z,14Z))

Organism: Homo sapiens
Source: Harmonizome dataset HMDB Metabolites of Enzymes
Set type: metabolite
Association: protein-metabolite associations by manual literature curation
Measurement: association by literature curation

Genes (34):
SLC27A1 CES1 LPL MOGAT3 PNLIP LIPA CPT1B PNLIPRP2 DGAT2 APOB DGAT1 CPT1A CPT2 APOA1 LIPE LIPG PNPLA4 APOA5 MGLL MOGAT1 APOE P4HB CD36 PLB1 LIPF
PNPLA3 CETP PNLIPRP1 MOGAT2 APOC3 CEL MTTP APOA4 LIPC

Link: http://www.hmdb.ca/metabolites/HMDB52490
